Organism: Mus musculus
Source: Gene Ontology annotations
Aspect: molecular function
Evidence codes: EXP inferred from experiment; IEA electronic annotation; ISO sequence orthology; ISS sequence or structural similarity

Genes annotated directly (6):
- Ero1a (endoplasmic reticulum oxidoreductase 1 alpha): enables, EXP PMID:20308425; IEA; ISO
- Ero1b (endoplasmic reticulum oxidoreductase 1 beta): enables, EXP PMID:20308425; IEA; ISO
- Gfer (growth factor, augmenter of liver regeneration): enables, IEA; ISS; ISO
- P4hb (prolyl 4-hydroxylase, beta polypeptide): enables, IEA; ISO
- Qsox1: enables, EXP PMID:26819240; IEA; ISO
- Qsox2: enables, IEA

GO term: thiol oxidase activity
Catalysis of the reaction: 2 R'C(R)SH + O2 = R'C(R)S-S(R)CR' + 2 H2O2.
Identifier: GO:0016972
Parent terms: is a disulfide oxidoreductase activity; is a oxidoreductase activity, acting on a sulfur group of donors, oxygen as acceptor
Child terms with annotated genes: flavin-dependent sulfhydryl oxidase activity (5)
